# Fleck corneal dystrophy

Organism: Homo sapiens
Source: Enrichr library DisGeNET
Set type: genes associated with a disease
Resource: https://www.disgenet.org

Genes (21):
TGFBI CLU COX8A PTPRG ZEB1 FN1 COL8A2 SLC4A11 TSC2 FOLR1 AGBL1 P2RX7 FECD2 JAK3 TCF4 LOXHD1 PIKFYVE JAK1 FGFR2 IL1B ITGA4
